Organism: Rattus norvegicus
Source: Rat Genome Database disease ontology annotations
Evidence codes: ISO sequence orthology

Genes annotated directly (1):
- Notch2 (notch receptor 2): ISO from ClinVar PMID:21378985

Disease: Acroosteolysis Dominant Type
Identifier: DOID:9000812
Parent terms: is a Acro-Osteolysis
